Compound: CGP60474
Species: Homo sapiens
Database: Probes & Drugs

Targets (23):
- CDK2 (cyclin dependent kinase 2): biochemical pActivity 8.4
- XBP1 (X-box binding protein 1): biochemical pActivity 6.8
- CCNB1 (cyclin B1): cellular pActivity 7.58
- CDK1 (cyclin dependent kinase 1): biochemical pActivity 7.77
- MAPT (microtubule associated protein tau): biochemical pActivity 5.45
- CCNH (cyclin H): cellular pActivity 6.7
- MNAT1 (MNAT1 component of CDK activating kinase): cellular pActivity 6.7
- MAPK1 (mitogen-activated protein kinase 1): biochemical pActivity 4.4
- CDK5 (cyclin dependent kinase 5): biochemical pActivity 6.42; cellular pActivity 8.0
- MTOR (mechanistic target of rapamycin kinase): biochemical pActivity 6.1
- CDK7 (cyclin dependent kinase 7): cellular pActivity 6.7
- CAWG_05553: cellular pActivity 6.03
- CCNE1 (cyclin E1): cellular pActivity 8.52
- HTT (huntingtin): biochemical pActivity 6.15
- CCND1 (cyclin D1): cellular pActivity 6.67
- CCNT1 (cyclin T1): cellular pActivity 7.89
- CDK5R1 (cyclin dependent kinase 5 regulatory subunit 1): biochemical pActivity 6.42; cellular pActivity 8.0
- DYRK1A (dual specificity tyrosine phosphorylation regulated kinase 1A): biochemical pActivity 7.89
- CDK4 (cyclin dependent kinase 4): cellular pActivity 6.67
- SMG1 (SMG1 nonsense mediated mRNA decay associated PI3K related kinase): cellular pActivity 6.96
- CDK9 (cyclin dependent kinase 9): cellular pActivity 7.89
- CCNA2 (cyclin A2): biochemical pActivity 8.4
- RORC (RAR related orphan receptor C): biochemical pActivity 5.88
